Disease: autism, susceptibility to, X-linked 5
Species: Homo sapiens
Database: GenCC gene-disease validity submissions
Identifier: MONDO:0010449

Genes (1):
- RPL10 (ribosomal protein L10): limited (x-linked, Ambry Genetics); limited (unknown, Labcorp Genetics (formerly Invitae)) PMID:16940977
